# cGMP biosynthesis

Organism: Homo sapiens
Source: Human Protein Atlas

Genes (8):
GUCY1A1, GUCY1A2, GUCY1B1, GUCY2C, GUCY2D, GUCY2F, NPR1, NPR2
